# C-terminal protein lipidation (GO:0006501)

Organism: Homo sapiens
Source: miEAA, GO Annotations indirect mature

microRNAs (107):
hsa-miR-3942-5p, hsa-miR-4640-5p, hsa-miR-6504-3p, hsa-miR-93-5p, hsa-miR-633, hsa-miR-4684-3p, hsa-miR-188-3p, hsa-miR-582-5p, hsa-miR-96-5p, hsa-miR-885-5p, hsa-miR-30b-5p, hsa-miR-6086, hsa-miR-23b-3p, hsa-miR-4458, hsa-miR-4451, hsa-miR-4685-5p, hsa-miR-34a-5p, hsa-miR-299-5p, hsa-miR-224-3p, hsa-miR-6807-5p, hsa-miR-320c, hsa-miR-375-3p, hsa-let-7b-5p, hsa-miR-92a-3p, hsa-miR-200b-3p,
hsa-miR-6720-5p, hsa-miR-6749-3p, hsa-miR-550b-2-5p, hsa-miR-5697, hsa-miR-154-5p, hsa-miR-1285-3p, hsa-miR-106a-3p, hsa-miR-19b-3p, hsa-miR-1910-3p, hsa-miR-519d-3p, hsa-miR-451b, hsa-miR-6849-3p, hsa-miR-6802-3p, hsa-let-7f-5p, hsa-miR-3918, hsa-miR-4640-3p, hsa-miR-30e-5p, hsa-miR-30d-5p, hsa-miR-6879-3p, hsa-miR-4687-5p, hsa-miR-4733-3p, hsa-miR-4703-5p, hsa-miR-4726-5p, hsa-miR-4518, hsa-miR-802,
hsa-miR-210-3p, hsa-miR-505-3p, hsa-miR-107, hsa-miR-1266-5p, hsa-miR-181a-5p, hsa-miR-142-3p, hsa-miR-19a-3p, hsa-miR-377-5p, hsa-miR-196a-3p, hsa-miR-6753-5p, hsa-miR-106a-5p, hsa-miR-6512-3p, hsa-miR-4753-5p, hsa-miR-3922-5p, hsa-miR-6783-5p, hsa-miR-106b-5p, hsa-miR-4708-3p, hsa-miR-3127-5p, hsa-miR-1827, hsa-let-7a-5p, hsa-let-7d-5p, hsa-let-7c-5p, hsa-let-7g-5p, hsa-miR-5189-5p, hsa-miR-17-3p,
hsa-miR-3158-5p, hsa-miR-939-3p, hsa-miR-612, hsa-miR-548ao-3p, hsa-miR-1227-3p, hsa-miR-20a-5p, hsa-miR-6826-5p, hsa-miR-3187-5p, hsa-miR-661, hsa-miR-6860, hsa-miR-6895-5p, hsa-miR-6799-5p, hsa-miR-6511a-5p, hsa-miR-455-3p, hsa-miR-1205, hsa-miR-2355-3p, hsa-miR-17-5p, hsa-miR-4500, hsa-miR-3927-3p, hsa-miR-1184, hsa-miR-98-5p, hsa-miR-103a-3p, hsa-miR-6831-5p, hsa-miR-200b-5p, hsa-miR-1247-3p,
hsa-miR-6837-5p, hsa-miR-196a-5p, hsa-let-7e-5p, hsa-let-7i-5p, hsa-miR-9-5p, hsa-miR-20b-5p, hsa-miR-101-3p
